# abnormal xenobiotic induced morbidity/mortality

Organism: Mus musculus
Source: Mouse Genome Informatics, Mammalian Phenotype annotations of single-gene genotypes

any anomaly in induction of a diseased state or death caused by a compound foreign to living organisms

Genes whose perturbation gives this phenotype (1):
- St3gal5 (ST3 beta-galactoside alpha-2,3-sialyltransferase 5): St3gal5<tm1Skoz>/St3gal5<tm1Skoz> PMID:16115873

Further genes annotated to more specific terms (163):
A4galt, Abcb6, Abcc1, Ace, Ache, Adh5, Ahr, Alg13, Als2, Ang, Anxa1, Apba3, Apod, Atf6, Atp1a3, B3gnt6, Babam1, Bag5, Bche, Blmh, Brca1, Cacna1a, Casp4, Cat, Ccl2,
Cd209a, Cdkn1a, Clec4d, Clec4e, Cnr1, Cpa3, Creb3l3, Crlf2, Cyp1a1, Cyp2e1, Dclre1a, Dnase1, Dock2, Drd1, Drd2, Dusp1, Ercc1, Fads1, Fah, Faim, Fan1, Fcer1g, Fcmr, Ffar2, Foxo3,
Fpr2, Fyn, Gatm, Gclm, Glp2r, Gnai2, Gnaz, Grm7, Gsta3, Hgfac, Hp, Hpcal1, Htr2c, Htr7, Ifng, Ighg1, Il12a, Il12b, Il23a, Il27ra, Il33, Il6st, Ing4, Insr, Ip6k2,
Irf1, Ivns1abp, Jam2, Kcnk2, Kdm1a, Kif4, Kit, Klk8, Lat2, Lemd2, Ltb, Map3k8, Mbtps1, Mecom, Mgst2, Mir139, Mir144, Mir451a, Mmp7, Mmp9, Mst1r, Mtdh, Mto1, Muc2, Mus81,
Nfe2l2, Nlrp6, Nod2, Nos1ap, Npas4, Npy1r, Npy2r, Nrg1, Ociad1, Oprm1, Parg, Pcsk1, Peli1, Pglyrp1, Pglyrp2, Pglyrp3, Pglyrp4, Pik3cb, Plcl1, Pnpla6, Pparg, Ptgs1, Ptgs2, Rad54b, Rad54l,
Rangrf, Rassf5, Rbfox3, Rgs4, Rhbdd1, Rhbdd3, Rnf186, Ryr1, Sdc4, Serpine1, Sirt2, Skil, Slc4a1, Slc5a7, Slco1b2, Socs1, Sod1, Sostdc1, Srxn1, Tcra-J, Tigar, Tiparp, Tnfrsf14, Tnfrsf1a, Tpmt,
Trp53, Trp53inp1, Tslp, Uimc1, Usp38, Utrn, Vasn, Vdr, Wwp2, Xpo7, Yipf6, Zdhhc9, Zfp148

Identifier: MP:0009765
Parent terms: is a abnormal induced morbidity/mortality; is a abnormal physiological response to xenobiotic
Child terms with annotated genes: increased susceptibility to xenobiotic induced morbidity/mortality (130); decreased susceptibility to xenobiotic induced morbidity/mortality (37)
